# GNG10

Organism: Homo sapiens
Source: miEAA, miRTarBase mature

microRNAs (2):
hsa-miR-124-3p, hsa-miR-1301-3p
